Disease: Central Serous Chorioretinopathy
Species: Rattus norvegicus
Database: Rat Genome Database disease ontology annotations
Description: A visual impairment characterized by the accumulation of fluid under the retina through a defect in the retinal pigment epithelium.
Identifier: DOID:9003248
Synonyms: central serous chorioretinopathies; Central Serous Retinopathies; central serous retinopathy
Parent terms: is a retinal disease
Evidence codes: ISO sequence orthology

Genes annotated directly (1):
- Serpine1 (serpin family E member 1): ISO PMID:10218712; ISO PMID:24446892
